Organism: Homo sapiens
Source: ChEA3, Enrichr query co-occurrence library
Content: the 300 genes that most often appear with the factor in gene lists submitted for enrichment analysis

Co-occurring genes (298):
EGR1, ZNF350, ZNF614, NCOA3, ZNF260, LRIG1, ZNF432, PXDN, HOOK2, ZNF649, TXNIP, CREBRF, ZNF613, COLEC11, BHLHE40, ZNF91, ZNF616, ZNF606, SERPINB8, ZNF577, DDIT4, ZNF420, TP53INP1, KLHL24, ZNF585B,
FOS, ZNF268, ZNF585A, CHD6, ZNF302, PMEPA1, AURKB, IRS2, ZNF253, ZNF568, ZNF43, CXCL10, FEM1C, ZNF528, CTDSP2, FZD9, ZNF567, GDF15, ITM2C, ARRDC4, ZNF529, ZNF570, ATOSA, NRIP1, ARHGAP42,
ENC1, NDRG1, ZNF845, DPYSL2, ZNF480, SORL1, LCOR, EFNA2, CDK6, JMJD1C, MELTF, VCAN, SMIM29, ZNF160, ZNF217, PIGU, FNBP1L, ZNF493, CXCR4, CHEK2, CELSR1, CHD9, KLF6, ZNF680, ZNF470,
PRNP, PCDHB16, ZNF84, CADPS2, ARID5B, TOGARAM1, ZNF841, ABCA1, RIGI, BIRC3, SCARB2, NIBAN1, RGS2, ANKRD50, IL6ST, ZNF14, IFIT1, MLF2, MYLIP, BCL6, ZNF829, ZNF813, PBX1, ID3, ZNF345,
VSIG2, PLK2, NEDD4L, ZNF331, ZNF701, ZNF600, BAZ2B, PRKCSH, HLTF, FAT1, TSC22D3, ZNF737, ZNF404, SKIL, PAG1, GBP2, SOCS2, OSER1, PIK3R1, CYP1B1, ZNF300, ZNF83, SLC20A1, NFKBIZ, CCL2,
TCF7L2, ZNF605, ZNF776, ZNF700, ID1, SYTL2, ZNF844, THBS1, HOOK1, FAM13B, HMGCS1, ZNF566, ZNF329, ZNF136, ADM, ZNF28, LIFR, BCLAF1, IFIT3, ZNF468, ZNF441, KDM5B, RESF1, JUN, SLC38A1,
SLFN5, RHOB, SELENOP, ZNF12, ZNF347, POLR1G, SATB1, ZNF772, DENND11, NRP1, SPARC, PDE4D, TGFBI, NEURL1, ZNF234, ZNF426, PLPPR3, DDR2, SULF2, RBM47, MBD1, BTG1, PRICKLE1, BAMBI, IFIT2,
MIS18BP1, SAMD9, ZNF415, IFI6, NR3C1, SECISBP2L, PCMTD1, ZMAT3, SEL1L3, SLC2A3, ZBTB20, ZNF184, ZNF148, SLC40A1, PTPN13, MT2A, MYO5C, NFKBIA, ZNF571, ZNF675, CD55, ZFP82, DLEC1, CITED2, PHLDA1,
ID2, GOLGB1, MX1, ZNF569, PDPK1, SLC46A3, ZFP30, ARRDC3, PMAIP1, BTG2, DPP4, ANTXR2, HERC5, BCL11A, JMY, ZNF320, FLNB, MTUS1, SLC38A2, LPP, VEGFA, SMARCA2, OGA, RAB11FIP2, EPRS1,
COBLL1, SPRY1, TMEM106B, SLC7A2, EFEMP1, HBP1, ZNF175, ZNF227, ZNF627, ZNF292, PRSS23, XRN1, IFI44L, MT1X, VIM, TGFBR3, KAT2B, DUSP12, ZNF573, ZNF439, JAG1, TACC1, SESN1, HIF1A, CXCL8,
ZNF10, ZNF223, ZNF850, NFIB, IGF1R, FGFR1, CCPG1, PHACTR2, SOX4, ZNF548, ZNF45, SAMD9L, XBP1P1, B3GNT2, RHOBTB3, SSBP2, ZNF226, CCNG2, ZNF112, PALLD, NETO2, H2AC6, IL7R, BBX, CCP110,
ASPM, RSBN1, IFI44, DDX60, RAB8B, OXR1, KIF21A, SERPINE2, FAM107B, PLXDC2, GUCY1A1, SESN3, MYH10, ABAT, CEMIP2, ADD3, ANXA1, ZNF451, ZNF429, ZNF30, ZNF134, MT1F, VLDLR

Transcription factor: ZNF615 (zinc finger protein 615)
